Organism: Drosophila melanogaster
Source: Gene Ontology annotations
Aspect: molecular function
Evidence codes: IDA direct assay

Genes annotated directly (4):
- nAChRalpha1: contributes to, IDA PMID:10728888
- nAChRalpha2: contributes to, IDA PMID:10728888
- nAChRalpha3: contributes to, IDA PMID:10728888
- nAChRalpha4: contributes to, IDA PMID:11044730

Further genes annotated to more specific terms (3):
mAChR-B, mAChR-C, mAChR-A

GO term: acetylcholine receptor activity
Combining with an acetylcholine receptor ligand and transmitting the signal from one side of the membrane to the other to initiate a change in cell activity.
Identifier: GO:0015464
Parent terms: is a transmembrane signaling receptor activity; is a postsynaptic neurotransmitter receptor activity
Child terms with annotated genes: G protein-coupled acetylcholine receptor activity (3)
